# PMC7031046 F6

Organism: Homo sapiens
Source: Enrichr library PFOCR Pathways 2023
Set type: genes read from a pathway figure of a published paper
Resource: https://pfocr.wikipathways.org/

Genes (51):
APC ARHGAP35 ARID2 ATM ATRX B2M BAP1 BCOR BRAF CARD11 CDKN2A CTCF EGFR EP300 ERCC2 FBXW7 FGFR2 FGFR3 FLG GNA11 GNAQ HRAS IDH1 KIT KMT2A
KMT2D KRAS MAK MTOR MYD88 NF2 NOTCH1 NRAS PIK3CA PIM1 PIR POLE POR PTEN RB1 RGS7 RPL22 SETD2 SF3B1 SMAD4 SON STAG2 TNF TP53 VHL
ZFHX3

Study: PMC7031046
